Transcription factor: TSHZ3 (teashirt zinc finger homeobox 3)
Species: Homo sapiens
Database: ChEA3 tissue library, adipose
Content: genes co-expressed with the factor in samples of this tissue

Co-expressed genes (300):
FAM180A, MYOF, HS3ST3A1, FLNC, FN1, TPM4, ADAMTSL1, SYNJ2, SLIT2, TPBG, MTCL1, COL6A2, MYO1B, CSMD2, COL6A3, RPSAP52, ATP8B2, ITGA5, PRKCA, COL6A1, CLIP2, FZD1, APCDD1L, GPR161, FSCN1,
SLC7A1, PCDHGA12, PCDHGC5, LOX, NT5E, VASN, SH3RF1, VEGFC, BASP1, IFNE, KIAA1549L, PDGFRA, UGDH, ANPEP, MMP14, MMP2, PPP1R18, SH3PXD2B, PLXNA1, MAP4K4, PLIN3, MYO9B, IKBIP, TSPAN5, OSBPL3,
IL36R, FRMD6, RAI14, ADAMTS14, INSYN2B, CDH11, TMEM158, SLC17A9, SPHK1, MYO1E, KRT8P14, CLDN11, NIBAN2, RECK, SLC9A7, PDIA5, IFNWP19, VDR, LTBP2, RAB11FIP5, RIN1, GFPT2, FOXL1, KCNK2, SEMA7A,
TNFRSF19, SEC24D, SERTAD2, CCIN, KCTD17, PRR16, CEP170, ATP8B1, LIMK1, MEAK7, COL7A1, SPDL1, P4HA2, SNAI2, ADAM10, CREB3L1, PHETA2, SGTB, RAB3B, FGF5, NXN, NCS1, UCK2, DDAH1, ATP2A2,
GNB4, TLCD3A, COL13A1, TRPV4, CALU, RCN3, SLC35F2, CKAP4, ACTG1, SCN8A, ABL1, BEND6, FKBP11, EVC, DPP4, VCAN, TGIF1, ACVR1, EMILIN1, DOCK10, CHD3, LAMC1, HMGA2, MARCKS, KIF3C,
CLEC11A, CACNA1C, SIPA1L3, WNT5B, ANKRD34A, NFATC4, FAP, TNC, TNFRSF12A, CTHRC1, MCFD2, EXT1, EDEM1, EVA1A, UBE2FP1, GARS1, CNTNAP1, TUBB3, GPRIN1, CHSY1, HHIPL1, SRC, TMEM171, TGFB1I1, ELF4,
CCDC136, FHOD3, PTGS1, WNT16, LOXL1, CLSTN1, THBS1, ADAM19, KLF16, WNT5A, FKBP10, SH3BP4, GOLM1, PCDHGA11, MGAT5, P3H3, PIP5K1A, MRC2, AC098614.2, MFAP2, ALPK2, RGS7, HS3ST3B1, CARM1, SCRN1,
ALDH1L2, OLFML3, FAM20A, DAB2, TRAM2, PLAUR, FKBP9, ERCC2, SIPA1L1, PTX3, HIF1A, CBARP, ETV5, EPG5, MICAL2, MTHFD2, RASSF8, HDLBP, PCOLCE, RALGPS2, SLC13A3, SDC1, CDR2L, FHL3, CLCF1,
AK5, GPR68, ULBP1, GLI2, CCBE1, PFKP, TMEM200A, ZNF618, ZBTB38, PDGFRB, ARSJ, PTK7, KDELR2, TICAM1, SSH1, CAD, AXL, CORO2B, PDIA3, MEIS3, PANX1, ELOVL4, RUNX2, KIRREL1, GALNT5,
UTP25, IGF2BP2, YEATS2, C12orf75, QSOX1, MASP1, LMAN1, PCDHGB5, ZNF215, FZD8, STC1, ARMCX2, RUNX1, GALNT10, MAP1A, GPR176, VAV2, GLIS3, ATP2B1, LRP12, MBOAT2, STT3A, DLG5, ARSI, MB21D2,
COL5A1, MSANTD3, POLR3A, DOK4, GRIN2D, C10orf55, MARVELD1, SSX2IP, MOXD1, NAB2, SYT11, SEC31A, LTBP1, FAM114A1, GCNT1, HS6ST1, RBFOX2, COLGALT1, NDST1, TIPE3, IER5L, MYO1D, SACK1G, RPL29P19, MTHFD1L,
CNNM4, CCN4, PTPRD, PPM1AP1, GAS6, PLEC, COL1A2, CDK14, SAMD4B, PRDM8, SEC14L2, EHD3, PLEKHN1, KDM5B, PPRC1, HOMER3, FIBCD1, SOCS5, AHRR, ZNF516, FOSL1, JAM3, GNPNAT1, RFX8, ITGA10
